aspartate-tRNA ligase activity
Aspergillus nidulans FGSC A4, Gene Ontology annotations

Catalysis of the reaction: ATP + L-aspartate + tRNA(Asp) = AMP + diphosphate + L-aspartyl-tRNA(Asp).

Identifier: GO:0004815
Synonyms: aspartyl-tRNA synthetase activity
Parent terms: is a aminoacyl-tRNA ligase activity
Aspect: molecular function
Evidence codes: IBA biological aspect of ancestor; IEA electronic annotation

Genes annotated directly (3):
- dps1 (aspartate--tRNA ligase dps1): enables, IBA; IEA
- erdS (aspartyl-tRNA synthetase, cytoplasmic): enables, IBA; IEA
- ANIA_01710 (aspartate--tRNA ligase MSD1): enables, IBA; IEA
